# trimethylamine monooxygenase activity

Organism: Gallus gallus
Source: Gene Ontology annotations
Aspect: molecular function
Evidence codes: IEA electronic annotation

Catalysis of the reaction: N,N,N-trimethylamine + NADPH + H+ + O2 = N,N,N-trimethylamine N-oxide + NADP+ + H2O.

Genes annotated directly (3):
- DM5L (dimethylaniline monooxygenase [N-oxide-forming] 5-like): enables, IEA
- FMO3 (flavin containing monooxygenase 3): enables, IEA
- FMO4 (flavin containing monooxygenase 4): enables, IEA

Identifier: GO:0034899
Parent terms: is a oxidoreductase activity, acting on paired donors, with incorporation or reduction of molecular oxygen, NAD(P)H as one donor, and incorporation of one atom of oxygen
